Disease: Charcot-Marie-Tooth disease type 2
Species: Xenopus tropicalis
Database: Alliance of Genome Resources disease annotations
Description: A Charcot-Marie-Tooth disease characterized by abnormalities in the axon of the peripheral nerve cell.
Identifier: DOID:0050539
Synonyms: Charcot-Marie-Tooth disease, type II; Charcot-Marie-Tooth, type 2; hereditary motor and sensory neuropathy Guadalajara neuronal type; hereditary motor and sensory neuropathy Okinawa type; hereditary motor and sensory neuropathy type 2; hereditary motor and sensory neuropathy type II
Parent terms: is a Charcot-Marie-Tooth disease
Child terms with annotated genes: Charcot-Marie-Tooth disease axonal type 2JJ (1); Charcot-Marie-Tooth disease type 2KK (1); Charcot-Marie-Tooth disease type 2B1 (1); Charcot-Marie-Tooth disease type 2J (1); Charcot-Marie-Tooth disease type 2I (1); Charcot-Marie-Tooth disease type 2B (1); Charcot-Marie-Tooth disease axonal type 2T (1); Charcot-Marie-Tooth disease type 2R (1); Charcot-Marie-Tooth disease, axonal type 2W (2); Charcot-Marie-Tooth disease axonal type 2F (1); Charcot-Marie-Tooth disease type 2D (1); Charcot-Marie-Tooth disease type 2E (1); Charcot-Marie-Tooth disease axonal type 2K (2); Charcot-Marie-Tooth disease type 2Y (1); Charcot-Marie-Tooth disease axonal type 2P (1); Charcot-Marie-Tooth disease axonal type 2Q (1); Charcot-Marie-Tooth disease axonal type 2S (1); Charcot-Marie-Tooth disease axonal type 2U (1); Charcot-Marie-Tooth disease axonal type 2L (7); Charcot-Marie-Tooth disease axonal type 2O (1); Charcot-Marie-Tooth disease axonal type 2X (1); Charcot-Marie-Tooth disease axonal type 2N (1); Charcot-Marie-Tooth disease axonal type 2V (1); Charcot-Marie-Tooth disease type 2B2 (1); Charcot-Marie-Tooth disease axonal type 2CC (1); Charcot-Marie-Tooth disease axonal type 2Z (1); Charcot-Marie-Tooth disease axonal type 2C (6); autosomal dominant distal hereditary motor neuronopathy 2 (7); Charcot-Marie-Tooth disease type 2DD (5); Charcot-Marie-Tooth disease type 2EE (1); Charcot-Marie-Tooth Disease, Type 2A (3)
Evidence codes: IEA electronic annotation

Associated genes (7):
- insc (INSC, spindle orientation adaptor protein): implicated via orthology, IEA based on INSC (Hsa), insc (Dme)
- mfn2 (mitofusin 2): implicated via orthology, IEA based on MFN2 (Hsa), Marf (Dme), mfn2 (Dre)
- dars2 (aspartyl-tRNA synthetase 2, mitochondrial): implicated via orthology, IEA based on DARS2 (Hsa)
- cox18 (cytochrome c oxidase assembly factor COX18): implicated via orthology, IEA based on COX18 (Hsa)
- rab7a (RAB7A, member RAS oncogene family): implicated via orthology, IEA based on RAB7A (Hsa), Rab7 (Dme)
- gars1 (glycyl-tRNA synthetase 1): implicated via orthology, IEA based on GlyRS (Dme), gars1 (Dre)
- mfn1 (mitofusin 1): implicated via orthology, IEA based on Marf (Dme)

Further genes annotated to more specific terms (43):
aars1, arhgap19, atp12al, atp1a1, atp1a2, atp1a3, atp4a, bag3, cryaa, cryab, dhtkd1, dync2h1, gdap1, hars1, hars2, hsp30d, hsp30e, hspb1, hspb2, hspb8, ighmbp2, jph1, kif1b, lmna, LOC100489058,
LOC100494817, lrsam1, mars1, mme, morc2, mpv17, mpz, naglu, nefh, nefl, pnkp, spg11, trim2, trpv4, trpv4l, trpv4l.2, trpv4l.3, vcp
